Organism: Homo sapiens
Source: miEAA, Published Diseases mature

microRNAs (197):
hsa-let-7d-5p, hsa-let-7g-3p, hsa-miR-103a-3p, hsa-miR-105-5p, hsa-miR-106a-5p, hsa-miR-106b-3p, hsa-miR-106b-5p, hsa-miR-107, hsa-miR-1181, hsa-miR-1183, hsa-miR-1207-3p, hsa-miR-1208, hsa-miR-1226-5p, hsa-miR-1228-3p, hsa-miR-1233-3p, hsa-miR-1247-5p, hsa-miR-1248, hsa-miR-1250-5p, hsa-miR-1251-5p, hsa-miR-1253, hsa-miR-1256, hsa-miR-126-3p, hsa-miR-1265, hsa-miR-127-5p, hsa-miR-1272,
hsa-miR-1278, hsa-miR-1283, hsa-miR-1291, hsa-miR-1294, hsa-miR-1296-5p, hsa-miR-1298-5p, hsa-miR-1299, hsa-miR-1301-3p, hsa-miR-1302, hsa-miR-1305, hsa-miR-130b-3p, hsa-miR-1324, hsa-miR-138-1-3p, hsa-miR-139-3p, hsa-miR-139-5p, hsa-miR-141-5p, hsa-miR-143-5p, hsa-miR-144-3p, hsa-miR-144-5p, hsa-miR-146a-3p, hsa-miR-146b-3p, hsa-miR-147b-3p, hsa-miR-148a-3p, hsa-miR-153-3p, hsa-miR-1537-3p,
hsa-miR-17-3p, hsa-miR-17-5p, hsa-miR-181c-3p, hsa-miR-181c-5p, hsa-miR-188-3p, hsa-miR-18a-5p, hsa-miR-1912-3p, hsa-miR-1915-5p, hsa-miR-195-5p, hsa-miR-196a-3p, hsa-miR-200a-5p, hsa-miR-208b-3p, hsa-miR-20a-3p, hsa-miR-20a-5p, hsa-miR-20b-5p, hsa-miR-214-3p, hsa-miR-214-5p, hsa-miR-216a-5p, hsa-miR-216b-5p, hsa-miR-217-5p, hsa-miR-218-1-3p, hsa-miR-219a-1-3p, hsa-miR-219a-5p, hsa-miR-221-5p, hsa-miR-222-3p,
hsa-miR-223-5p, hsa-miR-23a-5p, hsa-miR-24-2-5p, hsa-miR-24-3p, hsa-miR-26a-5p, hsa-miR-27a-3p, hsa-miR-27b-3p, hsa-miR-27b-5p, hsa-miR-298, hsa-miR-299-5p, hsa-miR-29b-1-5p, hsa-miR-301b-3p, hsa-miR-31-3p, hsa-miR-32-5p, hsa-miR-324-5p, hsa-miR-330-3p, hsa-miR-33a-5p, hsa-miR-33b-5p, hsa-miR-345-5p, hsa-miR-34a-3p, hsa-miR-363-3p, hsa-miR-367-5p, hsa-miR-374a-3p, hsa-miR-374a-5p, hsa-miR-374b-5p,
hsa-miR-376b-3p, hsa-miR-380-5p, hsa-miR-384, hsa-miR-409-5p, hsa-miR-411-5p, hsa-miR-421, hsa-miR-431-5p, hsa-miR-432-3p, hsa-miR-450b-3p, hsa-miR-450b-5p, hsa-miR-451a, hsa-miR-452-3p, hsa-miR-454-3p, hsa-miR-455-3p, hsa-miR-485-5p, hsa-miR-487b-3p, hsa-miR-489-3p, hsa-miR-490-3p, hsa-miR-492, hsa-miR-495-3p, hsa-miR-496, hsa-miR-497-3p, hsa-miR-497-5p, hsa-miR-499a-3p, hsa-miR-501-3p,
hsa-miR-502-3p, hsa-miR-503-5p, hsa-miR-508-5p, hsa-miR-509-3-5p, hsa-miR-509-5p, hsa-miR-513a-3p, hsa-miR-515-5p, hsa-miR-516b-5p, hsa-miR-518a-3p, hsa-miR-518d-3p, hsa-miR-518d-5p, hsa-miR-520c-5p, hsa-miR-520h, hsa-miR-521, hsa-miR-522-5p, hsa-miR-523-3p, hsa-miR-541-3p, hsa-miR-544a, hsa-miR-545-3p, hsa-miR-545-5p, hsa-miR-548a-3p, hsa-miR-548c-3p, hsa-miR-548d-3p, hsa-miR-548n, hsa-miR-548o-3p,
hsa-miR-548p, hsa-miR-549a-3p, hsa-miR-551b-3p, hsa-miR-554, hsa-miR-555, hsa-miR-556-5p, hsa-miR-558, hsa-miR-561-3p, hsa-miR-564, hsa-miR-570-3p, hsa-miR-571, hsa-miR-574-5p, hsa-miR-578, hsa-miR-581, hsa-miR-588, hsa-miR-593-5p, hsa-miR-595, hsa-miR-596, hsa-miR-597-5p, hsa-miR-598-3p, hsa-miR-603, hsa-miR-604, hsa-miR-606, hsa-miR-607, hsa-miR-608,
hsa-miR-610, hsa-miR-612, hsa-miR-631, hsa-miR-633, hsa-miR-635, hsa-miR-640, hsa-miR-646, hsa-miR-650, hsa-miR-652-3p, hsa-miR-654-3p, hsa-miR-654-5p, hsa-miR-660-5p, hsa-miR-663b, hsa-miR-760, hsa-miR-767-5p, hsa-miR-802, hsa-miR-887-3p, hsa-miR-891b, hsa-miR-9-3p, hsa-miR-92a-3p, hsa-miR-93-5p, hsa-miR-934

microRNA set: renal cancer downregulated
